Organism: Homo sapiens
Source: ChEA3 tissue library, circulatory
Content: genes co-expressed with the factor in samples of this tissue

Co-expressed genes (300):
RELB, NUAK2, ICAM1, APC2, TFE3, CELSR3, SMOX, ABTB2, FBXO41, OTUD5, MAPK8IP1, DNAJB2, WDR45, MFSD12, H2AJ, CCDC9, KCNH3, RHPN2, TNIP1, TNNT1, CDK5R2, PTPRH, CYBA, USP11, GALNS,
MLF2, TRIM11, ARHGEF5, NCKIPSD, BSG, PIP4K2C, TRMT61A, HKDC1, WWC1, SLC3A2, C19orf25, ITGA3, ARHGEF34P, SH2D5, PSG9, LCN2, HCN2, RBCK1, ASCC2, SLC52A2, ABCA12, ANXA8, CHRM4, RHBDD2, PRICKLE3,
SSH3, PALM3, CDKN2A, TNFAIP2, TAF6, EMC9, ERFE, PFN1, MARS1, COTL1, RP5-1187M17.10, RPL8, ELK1, YARS1, PEX5, SH3BP1, SLC7A5, PADI2, PABPC1L, CAMK2N2, CLIP2, DCAF4, SNX8, MYBBP1A, ZNF408,
TRIP10, ACOT2, BAIAP2L1, LRRC23, APLP1, SYNGR3, EPS8L2, AGTRAP, SLC2A4RG, SBNO2, C7orf57, MANBAL, GRB7, LDOC1, CLDN1, SUPT5H, BTC, LAMB3, AIFM2, DOHH, PMM1, COL26A1, SLC35H1, PRKCD, MST1R,
TFAP2E, PRKCG, PLEKHN1, CFAP53, CNNM4, CCDC22, IGFL1P1, ARHGAP39, POMT2, SACK1G, CHD5, TMEM151A, TRAF3, PPFIA3, EXOC3, DNAAF3, CLUH, AGRN, ENTR1, DNTTIP1, P3H2, YDJC, PADI3, ALOX12B, PRKRIP1,
ADRM1, ZNF707, KPNA7, NSUN5, SFN, KPTN, QSOX2, TBC1D25, UBE2Z, GUCA1B, TBC1D2, ATIC, SDC4, ARFGAP1, LBX1, RRP9, PPP1R16A, FBXO17, PLEKHM2, ZNF777, ITM2C, PDRG1, H1-0, UBAP1, SLC39A3,
HORMAD1, CFAP410, SLC4A2, EEF1A2, UPK2, PISD, NOP2, SHBG, KLF16, TPD52L2, TNFRSF12A, RASSF1, SLC66A1, RP11-844P9.2, R3HDM4, WDR45B, PERM1, METTL27, RNF126, TICAM1, ENTPD2, ASB13, HOXC13, FAM169A, EBI3,
VPS37C, SYDE1, EVPL, MTG2, PLAU, LIF, PAX8, CBX8, AKT1S1, LRRC42, NSMF, ATG13, IRAK1, RUSC2, H2AB2, CNPPD1, MRPL4, PRDX5, MAPK8IP2, TMUB1, TBC1D10A, SMURF1, HES6, PRDM12, STXBP2,
TMEM222, FBXL6, ZC3H12A, PRR36, HDAC11, TOM1L1, ZNF239, POLR2E, TOB2P1, ASPNAT, HRAS, DLX4, BCL2L1, KCTD13, RP11-392E22.9, GPR156, AP5Z1, GPR39, DRAP1, HSPBP1, PCBP4, PPAN, L1CAM, FOXL2, KRT8P36,
TRIB3, TFAP2A, PPME1, MECR, GRK6, PHC2, REEP6, UCK1, OR2B6, TESK1, TMEM40, CDK16, VARS1, CT45A5, CCNO, KIRREL2, NFKBIB, SMG9, MIF, OGFR, DNPEP, FAM86C1P, HSD17B10, RBM42, SLC25A39,
ZNF335, CTD-2331H12.5, AAMP, DDX27, NPHP4, BP-2171C21.4, HM13, ZSCAN12P1, SGTA, CC2D1B, PITPNM1, FAAP20, USF2, MCIDAS, CCDC124, RBAK-RBAKDN, FAM174C, BCL9L, GPT2, FLYWCH1, MAP3K10, AATF, MRPL12, ATG101, PDCD6,
KLRC3, LY6E, OTX1, KCTD5, EMD, TSEN34, ZNF787, PSMD8, IRX2-DT, RAB34, SRM, CRYBG2, UBA1, ARTN, SLC6A8, NT5C, DDR1, CT45A7, GALR2, COL7A1, GSS, LMF2, MAST2, C19orf33, ZFPL1

Transcription factor: NFKB2 (nuclear factor kappa B subunit 2)
